Phenotype: spore wall formation: decreased
Species: Saccharomyces cerevisiae S288C
Database: Saccharomyces Genome Database phenotype annotations
Description: The biogenesis of specialized cell walls around developing ascospores.

Genes whose perturbation gives this phenotype (1):
- RPS9A (40S ribosomal protein uS4 RPS9A): null, classical genetics PMID:39817510
